Organism: Caenorhabditis elegans
Source: WormEnrichr library GO Cellular Component AutoRIF
Set type: genes linked to the term through PubMed papers that mention both

Genes (96):
- air-1 (Aurora kinase)
- ajm-1 (Apical junction molecule;Apical junction molecule ajm-1)
- anc-1 (Calponin-homology (CH) domain-containing protein;KASH domain-containing protein;Nuclear anchorage protein 1)
- baf-1 (Barrier-to-autointegration factor 1)
- ccep-290 (uncharacterized protein)
- ccr-4 (poly(A)-specific ribonuclease)
- cdc-42 (Cell division control protein 42 homolog)
- cdk-2 (Cyclin-dependent kinase 2;cyclin-dependent kinase)
- cgh-1 (ATP-dependent RNA helicase cgh-1)
- cki-2 (Cyclin-dependent kinase inhibitor domain-containing protein)
- cyb-3 (G2/mitotic-specific cyclin-B3)
- czw-1 (Centromere/kinetochore protein zw10 homolog)
- dli-1 (Dynein light intermediate chain)
- ect-2 (Protein ECT2)
- emr-1 (Emerin homolog 1)
- F46C5.9 (WD_REPEATS_REGION domain-containing protein)
- goa-1 (Guanine nucleotide-binding protein G(o) subunit alpha)
- gpa-16 (Guanine nucleotide-binding protein alpha-16 subunit)
- gpb-1 (Guanine nucleotide-binding protein subunit beta-1;WD_REPEATS_REGION domain-containing protein)
- gpc-2 (G protein gamma domain-containing protein)
- gsp-1 (Serine/threonine-protein phosphatase PP1-alpha)
- gsp-2 (Serine/threonine-protein phosphatase PP1-beta)
- hal-3 (uncharacterized protein)
- him-3 (HORMA domain-containing protein)
- ima-2 (Importin subunit alpha-2)
- kin-19 (Casein kinase I isoform alpha)
- klp-15 (Kinesin motor domain-containing protein)
- klp-16 (Kinesin motor domain-containing protein)
- klp-18 (Kinesin motor domain-containing protein)
- klp-19 (Kinesin-like protein klp-19)
- klp-7 (Kinesin-like protein)
- lem-2 (LEM protein 2)
- lem-3 (Ankyrin repeat and LEM domain-containing protein 1 homolog)
- let-711 (CCR4-NOT transcription complex subunit let-711)
- let-92 (Serine/threonine-protein phosphatase 2A catalytic subunit)
- lin-14 (Protein lin-14)
- lin-23 (F-box domain-containing protein;F-box/WD repeat-containing protein lin-23)
- lin-28 (Protein lin-28)
- lin-41 (Protein lin-41)
- lin-5 (Spindle apparatus protein lin-5)
- lis-1 (Lissencephaly-1 homolog)
- lmn-1 (Lamin-1)
- math-33 (Ubiquitin carboxyl-terminal hydrolase 7)
- mdf-1 (uncharacterized protein)
- mel-28 (Protein mel-28)
- mesp-1 (MEiotic SPindle)
- mlc-4 (Myosin regulatory light chain)
- moe-3 (CCCH-type zinc finger protein moe-3)
- mop-25.2 (MO25-like protein 2)
- nmy-2 (Myosin-11)
- oma-1 (CCCH-type zinc finger protein oma-1)
- paa-1 (putative serine/threonine-protein phosphatase PP2A regulatory subunit)
- par-3 (PDZ domain-containing protein;Partitioning defective protein 3)
- pie-1 (Pharynx and intestine in excess protein 1)
- pkc-3 (Protein kinase C-like 3)
- plk-1 (Serine/threonine-protein kinase plk-1)
- pph-4.1 (Serine/threonine-protein phosphatase 4 catalytic subunit 1)
- pph-4.2 (Serine/threonine-protein phosphatase 4 catalytic subunit 2)
- ptr-25 (SSD domain-containing protein)
- ran-1 (GTP-binding nuclear protein ran-1)
- rho-1 (Ras-like GTP-binding protein rhoA)
- ric-8 (Chaperone ric-8;Synembryn;Synembryn-A)
- rsa-1 (Serine/threonine-protein phosphatase 2A regulatory subunit rsa-1)
- rsa-2 (Regulator of spindle assembly protein 2)
- sad-1 (Serine/threonine kinase SAD-1)
- san-1 (BUB1 N-terminal domain-containing protein)
- sas-1 (C2 domain-containing protein)
- sas-4 (Spindle assembly abnormal protein 4)
- sas-5 (Spindle assembly abnormal protein 5)
- sas-6 (Spindle assembly abnormal protein 6)
- sds-22 (Protein phosphatase 1 regulatory subunit SDS22 homolog)
- spd-1 (Protein regulator of cytokinesis 1)
- spd-2 (Spindle-defective protein 2)
- spd-5 (Spindle-defective protein 5)
- strd-1 (STE20-related kinase adapter protein strd-1)
- sun-1 (Sun domain-containing protein 1)
- sur-6 (Serine/threonine-protein phosphatase 2A regulatory subunit sur-6)
- szy-2 (Protein phosphatase inhibitor 2)
- szy-20 (SUZ domain-containing protein;Suppressor of zyg-1 protein 20)
- T16G12.1 (Putative aminopeptidase-2)
- tac-1 (Transforming acid coiled-coil-containing protein 1)
- tba-1 (Tubulin alpha chain)
- tba-2 (Tubulin alpha-2 chain)
- tbb-2 (Tubulin beta-2 chain)
- tpxl-1 (TPX2 domain-containing protein)
- txdc-9 (Thioredoxin domain-containing protein 9)
- txl-1 (Thioredoxin-like protein)
- ubxn-2 (SEP domain-containing protein;UBX domain-containing protein;UBX domain-containing protein 2)
- unc-75 (RRM domain-containing protein)
- unc-83 (KASH domain-containing protein;Nuclear migration protein unc-83)
- unc-84 (Nuclear migration and anchoring protein unc-84)
- usp-46 (Ubiquitin carboxyl-terminal hydrolase 46)
- zyg-1 (putative serine/threonine-protein kinase zyg-1)
- zyg-12 (Zygote defective protein 12)
- zyg-8 (Serine/threonine-protein kinase zyg-8)
- zyg-9 (Zygote defective protein 9)

Gene set: microtubule organizing center (GO:0005815)
